Organism: Danio rerio
Source: Alliance of Genome Resources disease annotations
Evidence codes: IEA electronic annotation

Associated genes (1):
- nxn (nucleoredoxin): implicated via orthology, IEA based on NXN (Hsa)

Disease: autosomal recessive Robinow syndrome 2
A Robinow syndrome characterized bypostnatal mesomelic short stature and relative macrocephaly as well as dysmorphic facial features, including frontal bossing, hypertelorism, prominent eyes, wide short nose with anteverted nares, and triangular mouth that has material basis in homozygous or compound heterozygous mutation in the NXN gene on chromosome 17p13.
Identifier: DOID:0060974
Synonyms: NXN-RELATED CONDITION; RRS2
Parent terms: is a autosomal recessive disease; is a Robinow syndrome
